DCLRE1A (Homo sapiens): relations recorded in MSigDB transcription factor motif sets

DCLRE1A has its expression controlled by E2F1; PAX4; REPIN1; TFDP1; UBP1.